aspiration pneumonia
Drosophila melanogaster, Alliance of Genome Resources disease annotations

A bacterial pneumonia which is an acute pulmonary inflammatory response that develops after the inhalation of colonized oropharyngeal material containing bacteria. It is seen in individuals with dysphagia and gastric dysmotility. The disease has symptom tachypnea and has symptom cough.

Identifier: DOID:0050152
Synonyms: acid aspiration syndrome; aspiration pneumonias; gastric acid aspiration syndrome
Parent terms: is a bacterial pneumonia
Evidence codes: IEA electronic annotation

Associated genes (6):
- Acer (Angiotensin-converting enzyme-related): implicated via orthology, IEA based on ACE (Hsa)
- Ance (Angiotensin converting enzyme): implicated via orthology, IEA based on ACE (Hsa)
- Ance-2 (Ance-2): implicated via orthology, IEA based on ACE (Hsa)
- Ance-3 (Ance-3): implicated via orthology, IEA based on ACE (Hsa)
- Ance-4 (Ance-4): implicated via orthology, IEA based on ACE (Hsa)
- Ance-5 (Ance-5): implicated via orthology, IEA based on ACE (Hsa)
